microRNA set: cellular component (GO:0005575)
Species: Homo sapiens
Database: miEAA, GO Annotations mature

microRNAs (21):
hsa-miR-519c-5p hsa-miR-1825 hsa-miR-518e-3p hsa-miR-518c-5p hsa-miR-518d-3p hsa-miR-518f-3p hsa-miR-518e-5p hsa-miR-518c-3p hsa-miR-523-5p hsa-miR-518f-5p hsa-miR-519a-5p hsa-miR-519b-5p hsa-miR-520c-5p hsa-miR-518b hsa-miR-518d-5p hsa-miR-527 hsa-miR-518a-5p hsa-miR-526a-5p hsa-miR-518a-3p hsa-miR-208b-3p hsa-miR-522-5p
